Organism: Homo sapiens
Source: GeneSigDB
Tissue: Lymphoma
Study organism: Human
Platform: Custom cDNA Array
Source paper: PMID 18713946, Table21

Genes (22):
- ZBTB1 (zinc finger and BTB domain containing 1)
- ARHGAP24 (Rho GTPase activating protein 24)
- MCM4 (minichromosome maintenance complex component 4)
- MCM10 (minichromosome maintenance 10 replication initiation factor)
- MYBL1 (MYB proto-oncogene like 1)
- CDC25A (cell division cycle 25A)
- CCNE2 (cyclin E2)
- HELLS (helicase, lymphoid specific)
- GMNN (geminin DNA replication inhibitor)
- CHAF1A (chromatin assembly factor 1 subunit A)
- ZBTB10 (zinc finger and BTB domain containing 10)
- CDT1 (chromatin licensing and DNA replication factor 1)
- CCNB1 (cyclin B1)
- CDC6 (cell division cycle 6)
- ATAD2 (ATPase family AAA domain containing 2)
- MKI67 (marker of proliferation Ki-67)
- PDE4DIP (phosphodiesterase 4D interacting protein)
- SKP2 (S-phase kinase associated protein 2)
- SLC17A5 (solute carrier family 17 member 5)
- SOX5 (SRY-box transcription factor 5)
- RFC4 (replication factor C subunit 4)
- GTSE1 (G2 and S-phase expressed 1)

Signature: Lymphoma_Sander08_27genes
Table 2. EZH2 target gene enrichment in miR-26a-induced gene expression pattern * Bracken et al.34
